Kinome_3726
Homo sapiens, DSigDB

Evidence: kinase inhibitor profiling, Roche panel

Targets (2):
- CDC7 (cell division cycle 7): Ki 6.30957 nM
- DYRK3 (dual specificity tyrosine phosphorylation regulated kinase 3): Ki 10.0 nM
